Organism: Mus musculus
Source: MSigDB 2026.2.Mm, Mammalian Phenotype Ontology

Members (6):
- Disp1 (dispatched RND transporter family member 1)
- Hes7 (hes family bHLH transcription factor 7)
- Notch1 (notch 1)
- Pbx1 (pre B cell leukemia homeobox 1)
- Supt20 (SPT20 SAGA complex component)
- Zic3 (zinc finger protein of the cerebellum 3)

Gene set: MP_ABNORMAL_LEFT_RIGHT_AXIS_SYMMETRY_OF_THE_SOMITES
anomaly in the formation or development of the somites in relation to the left and right sides of the body
Exact source: MP:0005224
